# Decreased Otolith Number MP:0003144

Organism: Mus musculus
Source: Enrichr library MGI Mammalian Phenotype Level 4 2024
Set type: genes associated with a phenotype
Resource: http://www.informatics.jax.org/

Genes (9):
Atf2, Atp6v1b1, Cachd1, Oc90, Pcdh15, S1pr2, Slc26a4, Tecta, Zeb1
